Organism: Homo sapiens
Source: miEAA, NPInter mature

microRNAs (3):
- hsa-miR-218-1-3p
- hsa-miR-744-3p
- hsa-miR-93-3p

microRNA set: POMGNT1
